Organism: Mus musculus
Source: Gene Ontology annotations
Aspect: molecular function
Evidence codes: IBA biological aspect of ancestor; IEA electronic annotation; ISO sequence orthology; ISS sequence or structural similarity

Genes annotated directly (1):
- Cyp19a1 (cytochrome P450, family 19, subfamily a, polypeptide 1): enables, IEA; ISS; IBA; ISO

Genes annotated directly: enables, ISO (8):
- Cyp2d10 (cytochrome P450, family 2, subfamily d, polypeptide 10)
- Cyp2d11 (cytochrome P450, family 2, subfamily d, polypeptide 11)
- Cyp2d12 (cytochrome P450, family 2, subfamily d, polypeptide 12)
- Cyp2d22 (cytochrome P450, family 2, subfamily d, polypeptide 22)
- Cyp2d26 (cytochrome P450, family 2, subfamily d, polypeptide 26)
- Cyp2d34 (cytochrome P450, family 2, subfamily d, polypeptide 34)
- Cyp2d40 (cytochrome P450, family 2, subfamily d, polypeptide 40)
- Cyp2d9 (cytochrome P450, family 2, subfamily d, polypeptide 9)

GO term: aromatase activity
Catalysis of the reaction: 3 O2 + 3 reduced [NADPH--hemoprotein reductase] + testosterone = 17beta-estradiol + formate + 4 H+ + 4 H2O + 3 oxidized [NADPH--hemoprotein reductase]. Also converts androst-4-ene-3,17-dione into estrone.
Identifier: GO:0070330
Parent terms: is a oxidoreductase activity, acting on paired donors, with incorporation or reduction of molecular oxygen, reduced flavin or flavoprotein as one donor, and incorporation of one atom of oxygen
